Organism: Sus scrofa
Source: Gene Ontology annotations
Aspect: biological process
Evidence codes: IEA electronic annotation

Genes annotated directly (3):
- DLD (dihydrolipoamide dehydrogenase): involved in, IEA
- DLST (dihydrolipoamide S-succinyltransferase): involved in, IEA
- OGDH (oxoglutarate dehydrogenase): involved in, IEA

GO term: 2-oxoglutarate decarboxylation to succinyl-CoA
The chemical reactions and pathways resulting in the formation of succinyl-CoA from 2-oxoglutarate.  In most organisms, this pathway is part of the TCA cycle and comprises a series of three reactions carried out by a multisubunit complex called the '2-oxoglutarate dehydrogenase complex', even though 2-oxoglutarate dehydrogenase activity describes only one of those reactions. The combination of the three reactions can be summarized as: 2-oxoglutarate + coenzyme A + NAD+ -> succinyl-CoA + CO2 + NADH.
Identifier: GO:0120551
Synonyms: 2-ketoglutarate dehydrogenase system; 2-oxoglutarate dehydrogenase system; 2alpha-ketoglutarate dehydrogenase system
Parent terms: is a 2-oxoglutarate metabolic process; is a succinyl-CoA biosynthetic process; part of tricarboxylic acid cycle
